GO term: phosphatidylethanolamine binding
Species: Sus scrofa
Database: Gene Ontology annotations
Description: Binding to a phosphatidylethanolamine, a class of glycerophospholipids in which a phosphatidyl group is esterified to the hydroxyl group of ethanolamine.
Identifier: GO:0008429
Parent terms: is a phospholipid binding
Aspect: molecular function
Evidence codes: IBA biological aspect of ancestor; IEA electronic annotation

Genes annotated directly (3):
- NF1 (neurofibromin 1): enables, IEA
- TREM2 (triggering receptor expressed on myeloid cells 2): enables, IEA
- MAP1LC3C (microtubule associated protein 1 light chain 3 gamma): enables, IBA; IEA

Genes annotated directly: enables, IBA (5):
A0A4X1VC33, ESYT1, ESYT2, ESYT3, GABARAPL2
